stomach cancer
Rattus norvegicus, Alliance of Genome Resources disease annotations

A gastrointestinal system cancer that is located in the stomach.

Identifier: DOID:10534
Synonyms: cancer of stomach; gastric cancer; gastric cancers; stomach cancers
Parent terms: is a gastrointestinal system cancer; is a Stomach Neoplasms
Child terms with annotated genes: diffuse gastric cancer (2); cardia cancer (3); stomach carcinoma (86)
Evidence codes: IEA electronic annotation; IEP expression pattern

Associated genes (208):
- Pdcd1: marker via orthology, IEA based on PDCD1 (Hsa)
- Srsf1: marker via orthology, IEA based on SRSF1 (Hsa)
- Tesl2: marker via orthology, IEA based on TES (Hsa)
- Kdr: implicated via orthology, IEA based on KDR (Hsa)
- Mir125a: marker via orthology, IEA based on MIR125A (Hsa)
- Map3k8: implicated via orthology, IEA based on MAP3K8 (Hsa)
- Ace: implicated via orthology, IEA based on ACE (Hsa)
- Ctnnb1: marker via orthology, IEA based on CTNNB1 (Hsa)
- Dock6: marker via orthology, IEA based on DOCK6 (Hsa)
- Ercc2: implicated via orthology, IEA based on ERCC2 (Hsa)
- Kif18a: marker via orthology, IEA based on KIF18A (Hsa)
- Foxa1: marker via orthology, IEA based on FOXA1 (Hsa) | implicated via orthology, IEA based on FOXA1 (Hsa)
- Arid1a: implicated via orthology, IEA based on ARID1A (Hsa) | marker via orthology, IEA based on ARID1A (Hsa)
- Pot1: marker via orthology, IEA based on POT1 (Hsa)
- Tesl: marker via orthology, IEA based on TES (Hsa)
- Tes: marker via orthology, IEA based on TES (Hsa)
- Trpc1: marker via orthology, IEA based on TRPC1 (Hsa)
- Mir148b: marker via orthology, IEA based on MIR148B (Hsa)
- Mir152: marker via orthology, IEA based on MIR152 (Hsa)
- Mir221: marker via orthology, IEA based on MIR221 (Hsa)
- Bcl2l1: marker via orthology, IEA based on BCL2L1 (Hsa)
- Adar: marker via orthology, IEA based on ADAR (Hsa)
- Mir27b: implicated via orthology, IEA based on MIR27B (Hsa) | marker via orthology, IEA based on MIR27B (Hsa)
- Hdac2: marker via orthology, IEA based on HDAC2 (Hsa) | implicated via orthology, IEA based on HDAC2 (Hsa)
- Ercc6: implicated via orthology, IEA based on ERCC6 (Hsa)
- Daxx (death-domain associated protein): marker via orthology, IEA based on DAXX (Hsa)
- Anxa1: marker, IEP PMID:23236538
- Fbxo11 (F-box protein 11): marker via orthology, IEA based on FBXO11 (Hsa)
- Pik3ca: marker via orthology, IEA based on PIK3CA (Hsa) | implicated via orthology, IEA based on PIK3CA (Hsa)
- Kmt2d: marker via orthology, IEA based on KMT2D (Hsa)
- Fubp1: marker via orthology, IEA based on FUBP1 (Hsa)
- Tnfrsf11a: marker via orthology, IEA based on TNFRSF11A (Hsa)
- Il1rn: implicated via orthology, IEA based on IL1RN (Hsa)
- Nbea: marker via orthology, IEA based on NBEA (Hsa)
- Cesl1: marker via orthology, IEA based on CES1 (Hsa)
- Gstm2: implicated via orthology, IEA based on GSTM1 (Hsa)
- Eef2: marker via orthology, IEA based on EEF2 (Hsa) | implicated via orthology, IEA based on EEF2 (Hsa)
- Gpx3: implicated via orthology, IEA based on GPX3 (Hsa)
- Stat3: marker via orthology, IEA based on STAT3 (Hsa)
- Kras: implicated via orthology, IEA based on KRAS (Hsa)
- Erbb2: implicated via orthology, IEA based on ERBB2 (Hsa)
- Kdm6a: implicated via orthology, IEA based on KDM6A (Hsa)
- Mir223: marker via orthology, IEA based on MIR223 (Hsa)
- Aspm: marker via orthology, IEA based on ASPM (Hsa)
- Slc7a5 (solute carrier family 7 member 5): marker via orthology, IEA based on SLC7A5 (Hsa)
- Akr1b1-ps2: marker via orthology, IEA based on AKR1B1 (Hsa)
- Casp3: implicated via orthology, IEA based on CASP3 (Hsa) | marker via orthology, IEA based on CASP3 (Hsa)
- Pten: marker via orthology, IEA based on PTEN (Hsa)
- Setd2: marker via orthology, IEA based on SETD2 (Hsa)
- Hlf: marker via orthology, IEA based on HLF (Hsa)
- Tesl1 (testin LIM domain protein like 1): marker via orthology, IEA based on TES (Hsa)
- Ces1c: marker via orthology, IEA based on CES1 (Hsa)
- Ces1a: marker via orthology, IEA based on CES1 (Hsa)
- Emx2: implicated via orthology, IEA based on EMX2 (Hsa)
- Runx1: marker via orthology, IEA based on RUNX1 (Hsa)
- Cd1d1 (CD1d1 molecule): marker via orthology, IEA based on CD1D (Hsa)
- Mmp9 (matrix metallopeptidase 9): marker via orthology, IEA based on MMP9 (Hsa)
- Bambi: marker via orthology, IEA based on BAMBI (Hsa)
- Fosl1: implicated via orthology, IEA based on FOSL1 (Hsa)
- Tff1: implicated via orthology, IEA based on Tff1 (Mmu)
- Gstt1: implicated via orthology, IEA based on GSTT1 (Hsa)
- Lrp1b: implicated via orthology, IEA based on LRP1B (Hsa)
- Capn9: implicated via orthology, IEA based on CAPN9 (Hsa)
- Calr: marker via orthology, IEA based on CALR (Hsa)
- Ces1d: marker via orthology, IEA based on CES1 (Hsa)
- Mir196a1: marker via orthology, IEA based on MIR196A1 (Hsa)
- Ubr5: marker via orthology, IEA based on UBR5 (Hsa)
- Dab2ip: implicated via orthology, IEA based on DAB2IP (Hsa) | marker via orthology, IEA based on DAB2IP (Hsa)
- Rac1: marker via orthology, IEA based on RAC1 (Hsa)
- Mir375: marker via orthology, IEA based on MIR375 (Hsa)
- Mir146a: marker via orthology, IEA based on MIR146A (Hsa)
- Bax-ps2: marker via orthology, IEA based on BAX (Hsa)
- Adm: marker via orthology, IEA based on ADM (Hsa)
- Cux1 (cut-like homeobox 1): marker via orthology, IEA based on CUX1 (Hsa)
- Ppp1r14a: marker via orthology, IEA based on PPP1R14A (Hsa)
- Efnb2: marker via orthology, IEA based on EFNB2 (Hsa)
- Ndc80: marker via orthology, IEA based on NDC80 (Hsa)
- Ccnd2: marker via orthology, IEA based on CCND2 (Hsa)
- Il5: implicated via orthology, IEA based on IL5 (Hsa)
- Cyp2e1: implicated via orthology, IEA based on CYP2E1 (Hsa)
- Cys1: marker via orthology, IEA based on CYS1 (Hsa)
- Il6: marker via orthology, IEA based on IL6 (Hsa)
- Abl1: marker via orthology, IEA based on ABL1 (Hsa)
- Ercc1: implicated via orthology, IEA based on ERCC1 (Hsa) | marker via orthology, IEA based on ERCC1 (Hsa)
- Mir155: marker via orthology, IEA based on MIR155 (Hsa)
- Cd8a: marker via orthology, IEA based on CD8A (Hsa)
- Mthfr: implicated via orthology, IEA based on MTHFR (Hsa)
- Ncoa2: marker via orthology, IEA based on NCOA2 (Hsa)
- Jak2: implicated via orthology, IEA based on JAK2 (Hsa) | marker via orthology, IEA based on JAK2 (Hsa)
- Htra1: marker via orthology, IEA based on HTRA1 (Hsa)
- Ccl5: marker via orthology, IEA based on CCL5 (Hsa)
- Tep1: implicated via orthology, IEA based on TEP1 (Hsa)
- Nuf2: marker via orthology, IEA based on NUF2 (Hsa)
- Rictor: marker via orthology, IEA based on RICTOR (Hsa)
- Kmt2c: implicated via orthology, IEA based on KMT2C (Hsa)
- Mir222: marker via orthology, IEA based on MIR222 (Hsa)
- Shh: marker via orthology, IEA based on SHH (Hsa)
- Map3k1: implicated via orthology, IEA based on MAP3K1 (Hsa)
- Tp73: marker via orthology, IEA based on TP73 (Hsa)
- Bcl2: marker via orthology, IEA based on BCL2 (Hsa)
- Fgfr4: implicated via orthology, IEA based on FGFR4 (Hsa)
- Map4k4: marker via orthology, IEA based on MAP4K4 (Hsa)
- Ttr: marker via orthology, IEA based on TTR (Hsa)
- Mir206: marker via orthology, IEA based on MIR206 (Hsa) | implicated via orthology, IEA based on MIR206 (Hsa)
- Efnb1: marker via orthology, IEA based on EFNB1 (Hsa)
- Jak1: implicated via orthology, IEA based on JAK1 (Hsa)
- Mir31: marker via orthology, IEA based on MIR31 (Hsa)
- Cda: marker via orthology, IEA based on CDA (Hsa)
- Adgrb1: marker via orthology, IEA based on ADGRB1 (Hsa)
- Tet2: implicated via orthology, IEA based on TET2 (Hsa) | marker via orthology, IEA based on TET2 (Hsa)
- Rgn: marker via orthology, IEA based on RGN (Hsa)
- Terf1: marker via orthology, IEA based on TERF1 (Hsa)
- Kcna5: marker via orthology, IEA based on KCNA5 (Hsa)
- Bgn (biglycan): marker via orthology, IEA based on BGN (Hsa)
- Il10: implicated via orthology, IEA based on IL10 (Hsa)
- Dnmt3a: implicated via orthology, IEA based on DNMT3A (Hsa)
- Akr1b1-ps3: marker via orthology, IEA based on AKR1B1 (Hsa)
- Tlr4: implicated via orthology, IEA based on TLR4 (Hsa)
- Akr1b1 (aldo-keto reductase family 1 member B1): marker via orthology, IEA based on AKR1B1 (Hsa)
- Brca1 (BRCA1, DNA repair associated): marker via orthology, IEA based on BRCA1 (Hsa) | implicated via orthology, IEA based on BRCA1 (Hsa)
- Atp4b: implicated via orthology, IEA based on ATP4B (Hsa)
- Eef1e1: marker via orthology, IEA based on EEF1E1 (Hsa)
- Atp4a: marker via orthology, IEA based on ATP4A (Hsa)
- Il1b: marker via orthology, IEA based on IL1B (Hsa) | implicated via orthology, IEA based on IL1B (Hsa)
- Ces1f: marker via orthology, IEA based on CES1 (Hsa)
- Bax: marker via orthology, IEA based on BAX (Hsa)
- Ada: marker via orthology, IEA based on ADA (Hsa)
- Kdm4b: implicated via orthology, IEA based on KDM4B (Hsa)
- Fgfr2: implicated via orthology, IEA based on FGFR2 (Hsa) | marker via orthology, IEA based on FGFR2 (Hsa)
- Col6a3: marker via orthology, IEA based on COL6A3 (Hsa)
- Gstm1: implicated via orthology, IEA based on GSTM1 (Hsa)
- Syt13: marker via orthology, IEA based on SYT13 (Hsa)
- Ptpn11: implicated via orthology, IEA based on PTPN11 (Hsa)
- Zfp91 (zinc finger protein 91): implicated via orthology, IEA based on ZFP91 (Hsa)
- Xpo1: marker via orthology, IEA based on XPO1 (Hsa)
- Kdm5c: marker via orthology, IEA based on KDM5C (Hsa)
- Ddr2: implicated via orthology, IEA based on DDR2 (Hsa)
- Parp1: marker via orthology, IEA based on PARP1 (Hsa)
- Stim1: marker via orthology, IEA based on STIM1 (Hsa)
- Gpx1: implicated via orthology, IEA based on GPX1 (Hsa)
- Sgce: marker via orthology, IEA based on SGCE (Hsa)
- Cyp1a1: implicated via orthology, IEA based on CYP1A1 (Hsa)
- Smo (smoothened, frizzled class receptor): marker via orthology, IEA based on SMO (Hsa)
- Idh2: marker via orthology, IEA based on IDH2 (Hsa)
- mt-Co2: marker via orthology, IEA based on MT-CO2 (Hsa)
- Ezh2 (enhancer of zeste 2 polycomb repressive complex 2 subunit): implicated via orthology, IEA based on EZH2 (Hsa) | marker via orthology, IEA based on EZH2 (Hsa)
- Tmem260: implicated via orthology, IEA based on TMEM260 (Hsa)
- Akr1b1-ps1: marker via orthology, IEA based on AKR1B1 (Hsa)
- Enah: implicated via orthology, IEA based on ENAH (Hsa)
- Atm: marker via orthology, IEA based on ATM (Hsa)
- Mir21: marker via orthology, IEA based on MIR21 (Hsa)
- Pot1b: marker via orthology, IEA based on POT1 (Hsa)
- Pofut4: marker via orthology, IEA based on POFUT4 (Hsa) | implicated via orthology, IEA based on POFUT4 (Hsa)
- Gda: marker via orthology, IEA based on GDA (Hsa)
- Ephb1: marker via orthology, IEA based on EPHB1 (Hsa)
- Dicer1: marker via orthology, IEA based on DICER1 (Hsa)
- Xrcc1: implicated via orthology, IEA based on XRCC1 (Hsa)
- Acvr1b: marker via orthology, IEA based on ACVR1B (Hsa) | implicated via orthology, IEA based on ACVR1B (Hsa)
- Rnf43: marker via orthology, IEA based on RNF43 (Hsa)
- Sod2: implicated via orthology, IEA based on SOD2 (Hsa)
- Cxcr4: marker via orthology, IEA based on CXCR4 (Hsa)
- Casp9: marker via orthology, IEA based on CASP9 (Hsa)
- Gse1 (Gse1 coiled-coil protein): marker via orthology, IEA based on GSE1 (Hsa) | implicated via orthology, IEA based on GSE1 (Hsa)
- Arpc1b: marker via orthology, IEA based on ARPC1B (Hsa)
- Bst2: marker via orthology, IEA based on BST2 (Hsa)
- Bcor (BCL6 co-repressor): implicated via orthology, IEA based on BCOR (Hsa)
- Pcna: marker via orthology, IEA based on PCNA (Hsa)
- Gast: implicated via orthology, IEA based on GAST (Hsa)
- Foxm1: marker via orthology, IEA based on FOXM1 (Hsa)
- Mcl1: marker via orthology, IEA based on MCL1 (Hsa)
- Cd274: marker via orthology, IEA based on CD274 (Hsa)
- Htra2: marker via orthology, IEA based on HTRA2 (Hsa)
- Sult1a1: implicated via orthology, IEA based on SULT1A1 (Hsa)
- Gldc: marker via orthology, IEA based on GLDC (Hsa)
- Exosc3: marker via orthology, IEA based on EXOSC3 (Hsa)
- Mir30a (microRNA 30a): marker via orthology, IEA based on MIR30A (Hsa)
- Mki67: marker via orthology, IEA based on MKI67 (Hsa)
- Il7r: implicated via orthology, IEA based on IL7R (Hsa)
- Mir193b: marker via orthology, IEA based on MIR193B (Hsa)
- Cdk12: marker via orthology, IEA based on CDK12 (Hsa)
- Tp53 (tumor protein p53): implicated via orthology, IEA based on TP53 (Hsa)
- Chrna3: implicated via orthology, IEA based on CHRNA3 (Hsa)
- Ptch1: marker via orthology, IEA based on PTCH1 (Hsa) | implicated via orthology, IEA based on PTCH1 (Hsa)
- Tlr2: implicated via orthology, IEA based on TLR2 (Hsa)
- Runx3: marker via orthology, IEA based on RUNX3 (Hsa)
- Txnip (thioredoxin interacting protein): marker, IEP PMID:12553030
- Csf1r: marker via orthology, IEA based on CSF1R (Hsa)
- RT1-Ba: implicated via orthology, IEA based on HLA-DQA1 (Hsa)
- Barhl2: marker via orthology, IEA based on BARHL2 (Hsa)
- Igfbp3: marker via orthology, IEA based on IGFBP3 (Hsa)
- Tbx3: marker via orthology, IEA based on TBX3 (Hsa)
- Mir494: marker via orthology, IEA based on MIR494 (Hsa)
- Lrrn1: marker via orthology, IEA based on LRRN1 (Hsa)
- Spop: marker via orthology, IEA based on SPOP (Hsa)
- Mutyh: implicated via orthology, IEA based on MUTYH (Hsa)
- Src: marker via orthology, IEA based on SRC (Hsa)
- Apc: implicated via orthology, IEA based on APC (Hsa)
- Ercc5: implicated via orthology, IEA based on ERCC5 (Hsa)
- Klf6: implicated via orthology, IEA based on KLF6 (Hsa)
- Cdh1: implicated via orthology, IEA based on CDH1 (Hsa)
- Il6r: implicated via orthology, IEA based on IL6R (Hsa)
- Irf1: implicated via orthology, IEA based on IRF1 (Hsa)
- Nfkb1: marker via orthology, IEA based on NFKB1 (Hsa)
- Ccn3: marker via orthology, IEA based on CCN3 (Hsa)
- Cbx7 (chromobox 7): marker via orthology, IEA based on CBX7 (Hsa)
- Lztr1: marker via orthology, IEA based on LZTR1 (Hsa)
- Tert: marker via orthology, IEA based on TERT (Hsa)
- Il6st: implicated via orthology, IEA based on Il6st (Mmu)

Further genes annotated to more specific terms (56):
Abca13, Alb, Alx4, Amigo2, Apoc1, Apoc3, Atp6v1c1, Azgp1, Bcl2l10, Birc5, Cat, Cblb, Cd44, Cdkn1a, Dnmt3b, Erbb3, Erbb4, Gli1, Gpx4, Grb7, Hnrnpa0, Itgb1, Itgb2, Itgb3, Itgb6,
Itgb7, Kdm4a, Kdm4c, Kdm5a, Letmd1, Map2k4, Mapk14, Mdc1, Mir20a, Mmp1, Mmp1b, Mmp2, Mre11, Plce1, Pmepa1, Pole, Ptpn13, Ptpra, Ptprz1, Rnaset2, Rnaset2-ps1, Rtel1, Slc3a2, Sparc, Spint1,
Stat1, Stat4, Stat5a, Stat5b, Stat6, Tnfaip3
